Organism: Homo sapiens
Source: ChEA3 tissue library, breast
Content: genes co-expressed with the factor in samples of this tissue

Co-expressed genes (300):
TAOK2, MIGA2, SPHK2, SBF1, ARFRP1, RIPOR1, CALML6, TPRN, OGFR, MGRN1, ZFTRAF1, RTEL1, SBF1P1, ACTMAP, MARK3P3, RPL23AP30, XXBAC-B476C20.10, LIME1, AHCYP8, PHF13, RP11-342M1.6, LY9, HNRNPA1P73, RP11-434C1.6, AC000374.1,
ZZEF1, BNIP3P38, RP5-934G17.6, BTF3P5, KRT18P32, RBM44, ARFGAP1, LYPD8, MTND6P18, DUTP1, PTOV1, RPL21P66, SNAPC4, FASTK, RP11-713H12.2, DCAF15, AC138969.4, OR4Q3, CYCSP38, MED25, NOP53, HSD17B8, PPIAP16, UROC1, TYK2,
IMPDH1P4, GNL1, TRAV8-2, ANAPC2, CCDC9, TMCO4, NKD2, PTH2, TMPRSS6, UCKL1, TP53I13, CTC-458A3.1, RHOT2, PBXIP1, FAAP100, NUBP2, RP11-490K7.1, HDAC10, RP11-2H8.4, RNF31, PPP1R12C, GMPPA, UBXN1, ZNF205, RPL21P43,
PPP1R37, RP4-583P15.15, PCNPP5, SLC2A4RG, FBXW5, CLASRP, TMEM259, PNKP, IL9RP3, AMDHD2, RTEL1-TNFRSF6B, RP3-468K18.7, CLCN7, NEURL4, RABEP2, LRRC47, CLEC19A, CYLC2, CSRNP2, SPPL2B, NOC4L, POLRMT, RPL31P7, HGS, PPP1R16A,
KPTN, MTCYBP3, ZBTB48, UBALD1, GAPDHP27, ZNF316, CAPN15, AMY2A, HNRNPKP2, RFNG, RP11-162A23.5, TBC1D17, UBA52P7, MIB2, AGGF1P1, E4F1, BRF1, MYL6P5, ATP13A1, TAF1C, PIGQ, RP11-57C13.5, LRCH4, CHTF18, ZNF865,
TELO2, HIP1R, AP000354.2, TCEA2, SCAF1, ABHD16B, ARIH1, WDR24, ARMC5, RAB40C, SBNO2, RP11-330L19.2, PFKL, EML3, GXYLT1P6, MROH1, SHARPIN, CAPN10, MTR, RP11-92K2.2, ZC3H3, POLM, RAB11FIP3, RNPEPL1, RPL31P59,
IRF3, CENPC, MUC21, MIIP, RP11-380G5.3, STK38, RP11-366I13.3, CTBP1, RP11-488L18.1, BTBD2, DHX34, VN1R1, DPP7, RHBDF1, MAN2C1, DGKQ, DMPK, LZTS2, TNK2, SRRM5, SUPT5H, RAB11B, TRMT2A, SYMPK, RP11-267J23.1,
SCRIB, PAK4, SGSM2, AP1G2, CTD-2014B16.2, FZR1, SIX5, SF3A2, GRK2, ACAP3, GRAMD1A, FKBP8, CEP131, SLX1A, C1orf159, ADCK5, INTS1, ATG4B, AMZ2P1, SLC38A10, TMEM86B, INTS11, TUBGCP6, GPS1, MYL6P3,
PRKXP1, ANKRD13D, HSF1, SPOCK2, EEF1A1P21, USH1G, MAPK8IP3, NPIPB11, ILRUN, AGAP3, NOXA1, ABHD17A, RING1, RABL6, ZNF444, TCIRG1, EHMT2, APBB3, RP11-231C14.4, YPEL3, PRR22, TBC1D10B, AKAP17A, RP11-274B21.3, INPPL1,
SLC66A1, STRN4, GAPDHP66, MAP3K11, USP20, ULK1, TSC2, SIRT6, DGKZ, AKAP8L, RALGDS, FBXL19, KMT2B, ARID5A, NPEPL1, UNC45A, TRABD, SSBP4, SHKBP1, SLC26A10P, NPDC1, SLC75A1, SARS2, CACFD1, ARRDC2,
HEXD, MAU2, RPL31P63, LMF2, ZBTB17, PPP6R1, ZBP1, PKD1, RHPN1, RP11-777J24.1, TRAPPC14, WDR6, ZNF213, XAB2, IDUA, GAA, FDPSP3, D2HGDH, CC2D1A, RPL21P33, INPP5E, ATG2A, GLI4, LRRC45, NME3,
KIFC2, SIGIRR, MICALL2, SNRNP70, RP11-382J24.2, WDR90, DUS1L, RP11-339A7.1, CPSF1, PGAP6, FHIP2B, PRR5, CTD-2576F9.1, PIDD1, PHETA1, IRF2BP1, ARHGEF10L, SH3GLB2, CYBC1, FAAH, SKIC2, CNKSR1, NAPRT, TSSC4, GPAA1

Transcription factor: ZGPAT (zinc finger CCCH-type and G-patch domain containing)
